Atg12-Atg5-Atg16 complex
Sus scrofa, Gene Ontology annotations

A protein complex required for the expansion of the autophagosomal membrane. In budding yeast, this complex consists of Atg12p, Atg5p and Atg16p.

Identifier: GO:0034274
Parent terms: is a transferase complex; part of cytoplasm
Aspect: cellular component
Evidence codes: IBA biological aspect of ancestor; IEA electronic annotation

Genes annotated directly (5):
- ATG16L1 (autophagy related 16 like 1): part of, IBA
- ATG16L2 (autophagy related 16 like 2): part of, IEA
- ATG3 (autophagy related 3): part of, IEA
- ATG5 (autophagy related 5): part of, IBA; IEA
- WDFY3 (WD repeat and FYVE domain containing 3): colocalizes with, IEA
